Organism: Homo sapiens
Source: ChEA3, Enrichr query co-occurrence library
Content: the 300 genes that most often appear with the factor in gene lists submitted for enrichment analysis

Co-occurring genes (299):
EGR1 FOS SGK1 TGFBI KLF4 THBS1 BHLHE40 JUN HMOX1 RGS2 ATF3 DUSP12 CD14 ID2 TXNIP CYP1B1 CXCL10 DDIT4 MAF CDKN1A ZFP36 DUSP6 CCL2 ADM NCOA3
CTSS CEBPB VCAN DLEC1 BTG2 AURKB CEBPD IER3 GADD45B ABCA1 GPNMB KCTD12 EGR2 SOCS3 FN1 BASP1 CXCR4 NFKBIA JUNB LGALS3 IGFBP3 C1QB CCN2 KLF6 BCL6
SELENOP PXDN TINAGL1 CD74 DDR2 RHOB CD36 ITM2C CXXC1 ANXA1 VIM APOE SLC38A1 HOOK2 C1QA CXCL12 CD44 CSF1R IFITM3 PTGS2 TIMP1 FCER1G LGALS1 PTP4A3 TSC22D3
C3AR1 GADD45G SULF2 C3 ZFP36L1 ID1 S100A9 MARCKS LAPTM5 PHLDA1 MYC S100A8 FOSL2 MT2A IL1B EMP1 ID3 NDRG1 TNFAIP3 CCN1 NR4A2 IGFBP5 EPAS1 CTSB ARL4C
FGL2 SLC40A1 TYROBP C1QC BTG1 TGM2 CXCL2 IGF1 ICAM1 SPARC GBP2 SERPINE1 CITED2 PFKFB3 COL1A1 TRIB1 GDF15 TNFAIP2 THBD CCND1 PLPP3 CD68 LPL CTSH LGMN
TIMP3 IFI30 CTSC GRN ITGB2 FOSB NRP1 MEF2C IRF1 NFIL3 DAB2 SMIM29 G0S2 CEBPA CD83 ADAMTS1 TLR2 MPEG1 DPYSL2 IFIT3 IGFBP4 KLF2 PXMP2 PDK4 IRF8
NFKBIZ COL5A1 DHRS3 SERPINE2 FABP5P1 MGLL SERPINB8 ANXA2 GATD3 NR4A1 SOX9 CLU COL1A2 HBEGF STAT1 CSTB ENC1 TIMP2 PLAUR GADD45A VEGFA LRIG1 PLAU GLUL TENT5C
TNC SOX4 S100A4 SDC4 COTL1 PTGS1 CD163 FKBP5 SIRPA ALOX5AP ERRFI1 PMEPA1 DUSP5 IFIT2 COL3A1 IRS2 TOX4 PMAIP1 IFITM1 GPX3 IER5 COL4A1 AIF1 RIN2 RGS1
SRGN VCAM1 CCL5 GSN RSAD2 CYBB C5AR1 PRDM1 TENT5A RAB31 CRISPLD2 ETS2 PLEK ZEB2 ZBTB16 NAMPT FSTL1 LPAR1 PLXDC2 FYB1 MAFF ISG15 HCK DCN CTSL
RUNX1 EFNB2 MTSS1 IFIT1 ENPP2 ZFP36L2 PTGER4 MMP9 POSTN BCL3 IL1RN HSPB1 ANGPTL4 S100A6 FBN1 NIBAN1 RGCC CD9 CXCL16 MTCH1 IGFBP7 PLA2G7 LMO2 PLK2 TGFBR2
GAS7 CFH CA2 TNFRSF1B LCN2 PRSS23 KCNJ2 PRNP CTSK PIK3R1 SLC11A1 CCND2 LYN IL1R1 S100A10 IRF7 LY86 NCF2 CADM1 LONP1 TGFBR3 PLIN2 ARRDC3 SERPINF1 GEM
ACSL1 KLF10 CDH11 MGP LOX ETS1 ACTA2 EGR3 FTH1 CCR1 TNFSF10 ALDH1A1 IGFBP2 SLC7A8 RGS16 HOOK3 TNS1 MS4A4A SLC7A11 CNTN1 CDKN1C MMP2 HTRA1 COLEC12

Transcription factor: MAFB (MAF bZIP transcription factor B)
